Organism: Homo sapiens
Source: Human Phenotype Ontology gene annotations

Genes with this phenotype in their diseases (1):
- FCGR2C (Fc gamma receptor IIc (gene/pseudogene)): Immune thrombocytopenia (ORPHA:3002, frequent)

Genes in whose patients this phenotype was looked for and not seen (2):
- ACTB (actin beta): ACTB-associated syndromic thrombocytopenia (OMIM:620475, 0/2)
- GNE (glucosamine (UDP-N-acetyl)-2-epimerase/N-acetylmannosamine kinase): thrombocytopenia 12 with or without myopathy (OMIM:620757, 0/2)

Phenotype: Anti-platelet antigen antibody positivity
The presence of autoantibodies (immunoglobulins) in the serum that react against antigens present on the surface of thrombocytes such as the glycoproteins GPIIb/IIIa, GPIb/IX, and GPIa/IIa.
Identifier: HP:4000170
Synonyms: Antiplatelet antibodies present
Parent terms: is a Autoimmune antibody positivity
